GO term: mitotic spindle
Species: Sus scrofa
Database: Gene Ontology annotations
Description: A spindle that forms as part of mitosis. Mitotic and meiotic spindles contain distinctive complements of proteins associated with microtubules.
Identifier: GO:0072686
Parent terms: is a spindle
Child terms with annotated genes: mitotic spindle astral microtubule (6); centralspindlin complex (1); mitotic spindle pole (30); mitotic spindle midzone (10); mitotic spindle microtubule (10)
Aspect: cellular component
Evidence codes: IBA biological aspect of ancestor; IEA electronic annotation; ISS sequence or structural similarity

Genes annotated directly (8):
- CDC42 (cell division cycle 42): located in, IEA; ISS
- CKAP2L (cytoskeleton associated protein 2 like): is active in, IBA; IEA
- EML1 (EMAP like 1): colocalizes with, IBA
- EML2 (EMAP like 2): colocalizes with, IBA; IEA
- EML3 (EMAP like 3): colocalizes with, IBA | located in, IEA
- NUSAP1 (nucleolar and spindle associated protein 1): is active in, IBA; IEA
- PKP4 (plakophilin 4): located in, ISS
- WNK1 (WNK lysine deficient protein kinase 1): is active in, IEA; ISS

Genes annotated directly: located in, IEA (58):
AGBL5, ANAPC7, ATAT1, BIRC6, CAPG, CCDC117, CCSAP, CDC7, CDK1, CENPE, CKAP2, CUL3, DCDC2, DIAPH1, DLGAP5, DPYSL2, EML4, FAM161A, FLCN, GEM, HDAC3, HECW2, KATNAL1, KIF20A, KIF22,
KIF23, KNSTRN, LIMK2, LOC102165761, MAD2L1, MAP9, NCOR1, NEIL2, NIN, NUDC, NUDCD2, NUMA1, NUP62, PKD2, PKHD1, RACGAP1, RTRAF, SACK1D, SHCBP1, SIRT2, SKA3, SPAG5, TADA2A, TADA3, TBCK,
TBL1XR1, TPPP, TRAPPC14, TUBB, TUBB1, TUBB3, TUBB4A, YEATS2

Genes annotated directly: is active in, IBA (5):
- KIFC1 (kinesin family member C1)
- CDC14B (cell division cycle 14B)
- KIF11 (kinesin family member 11)
- CLASP1 (cytoplasmic linker associated protein 1)
- ESPL1 (extra spindle pole bodies like 1, separase)

Genes annotated directly: is active in, IBA | located in, IEA (4):
KLHL22, MAD1L1, SKA1, TPX2

Further genes annotated to more specific terms (37):
- ASPM (assembly factor for spindle microtubules)
- AURKA (aurora kinase A)
- BCCIP (BRCA2 and CDKN1A interacting protein)
- CDK5RAP2 (CDK5 regulatory subunit associated protein 2)
- CEP295 (centrosomal protein 295)
- CTTN (cortactin)
- GIT1 (GIT ArfGAP 1)
- GPSM2 (G protein signaling modulator 2)
- HAUS1 (HAUS augmin like complex subunit 1)
- HAUS4 (HAUS augmin like complex subunit 4)
- HAUS5 (HAUS augmin like complex subunit 5)
- HAUS7 (HAUS augmin like complex subunit 7)
- HAUS8 (HAUS augmin like complex subunit 8)
- HSF1 (heat shock transcription factor 1)
- IK (IK cytokine)
- KAT5 (lysine acetyltransferase 5)
- KATNA1 (katanin catalytic subunit A1)
- KIF18A (kinesin family member 18A)
- KIF18B (kinesin family member 18B)
- KIF20B (kinesin family member 20B)
- MAP10 (microtubule associated protein 10)
- MAP1S (microtubule associated protein 1S)
- MAPKBP1 (mitogen-activated protein kinase binding protein 1)
- MAPRE3 (microtubule associated protein RP/EB family member 3)
- MISP (mitotic spindle positioning)
- NSMCE1 (NSE1 homolog, SMC5-SMC6 complex component)
- PLK1 (polo like kinase 1)
- PRC1 (protein regulator of cytokinesis 1)
- RAE1 (ribonucleic acid export 1)
- RMDN2 (regulator of microtubule dynamics 2)
- RMDN3 (regulator of microtubule dynamics 3)
- SMC1A (structural maintenance of chromosomes 1A)
- SMC3 (structural maintenance of chromosomes 3)
- SMC6 (structural maintenance of chromosomes 6)
- STAG1 (STAG1 cohesin complex component)
- TNKS (tankyrase)
- TUBG2 (tubulin gamma 2)
